# guanine deaminase activity

Organism: Dictyostelium discoideum
Source: Gene Ontology annotations
Aspect: molecular function
Evidence codes: IBA biological aspect of ancestor; IEA electronic annotation

Catalysis of the reaction: guanine + H2O + H+ = xanthine + NH4+.

Genes annotated directly (1):
- guaD (guanine deaminase): enables, IEA; IBA

Identifier: GO:0008892
Parent terms: is a hydrolase activity, acting on carbon-nitrogen (but not peptide) bonds, in cyclic amidines; is a deaminase activity
